integrin alpha5-beta1 complex (GO:0034674)
Mus musculus, miEAA, GO Annotations indirect mature

microRNAs (5):
mmu-miR-124-3p, mmu-miR-223-3p, mmu-miR-26a-5p, mmu-miR-34b-5p, mmu-miR-362-5p
